Cell type: Neuronal cells, Hippocampus
Species: Mus musculus
Database: singleCellBase
Papers: In Vivo Chimeric Alzheimer Disease Modeling of Apolipoprotein E4 Toxicity in Human Neurons
Tissue: Hippocampus

Markers, PMID 32726626 (1):
- GABA
